GO term: positive regulation of endosome organization
Species: Macaca mulatta
Database: Gene Ontology annotations
Description: Any process that activates or increases the frequency, rate or extent of endosome organization.
Identifier: GO:1904980
Synonyms: positive regulation of endosome organisation; up regulation of endosome organisation; up regulation of endosome organization; up-regulation of endosome organisation; up-regulation of endosome organization; upregulation of endosome organisation
Parent terms: is a positive regulation of organelle organization; is a regulation of endosome organization
Regulates: positively regulates endosome organization
Child terms with annotated genes: positive regulation of intralumenal vesicle formation (2)
Aspect: biological process
Evidence codes: IEA electronic annotation

Genes annotated directly (1):
- SYNJ1 (synaptojanin 1): involved in, IEA

Further genes annotated to more specific terms (2):
PLD3 PLD4
